Organism: Homo sapiens
Source: Enrichr library ARCHS4 TFs Coexp
Set type: genes whose expression correlates most with the named gene across public RNA-seq samples
Resource: http://amp.pharm.mssm.edu/archs4

Genes (299):
NINJ1, TAP2, CCND3, SLAMF7, PARP10, REXO1, R3HDM4, SH3BP1, CD274, PIM3, SIPA1, ADAM8, CSF2RB, LILRB3, ARHGEF1, IRF7, STK40, LCP1, MAP3K11, PILRA, ALDH1A2, ADAMTSL4, GYPC, SLC43A3, RUNX3,
NRROS, SNX20, HDAC7, CCR5, RAVER1, TMC8, RPS6KA1, SMAP2, RHOG, TFEB, MPP1, UBA7, HLA-E, MAPKAPK2, ARID5A, RAC2, TSC22D4, TMC6, GSDMD, PPM1F, NOD1, CORO7, ABCA7, DNM2, NOP53,
CLCN7, ESYT1, AKAP17A, ARHGAP4, SPI1, IL1RN, RNF19B, FAM78A, GPSM3, SBNO2, USF2, CD4, RFTN1, NCF2, PML, IL15RA, STXBP2, PTPN6, MAN2A2, RAPGEF1, LILRB2, RELT, IL27, TAP1, BCL3,
FERMT3, AP5B1, SPN, MSN, INPP5D, ARAP1, LMO2, LDB1, DENND4B, NFKB1, CYTH1, ARRB2, GPR132, KLF13, PFKFB3, CISH, LAPTM5, NLRC5, ADGRE5, PSD4, PLCB2, RELA, TICAM1, CHST11, TMEM259,
CCM2, MSC, HCLS1, APBB1IP, FLI1, PARP12, MYO9B, ITGB2, GRN, RELB, PSTPIP2, GRAMD1A, TYK2, PLEKHO2, NMI, RILP, AOAH, FCGR2B, TYROBP, NFATC1, VAV1, CTDSP1, GMIP, MFNG, LYN,
FES, SEPTIN6, HLA-A, EHBP1L1, RNF166, HLA-B, TNIP1, PRKCB, MGAT1, MED15, BATF, SASH3, ACAP1, USP20, OSCAR, ICAM4, ABCB10P4, SAMSN1, FMNL1, PKN1, EMILIN2, MACROH2A1, CIZ1, ICAM1, RNASET2,
TNFRSF1B, DOK3, P2RX1, RGS19, HLA-DRB1, VASP, DOCK8, ATXN2L, EFHD2, LCP2, CREG1, PPP1R18, TRPV2, GNA15, RASGRP2, ARHGEF2, TFEC, HLX, HDAC10, CSK, GRK6, CYBA, SHKBP1, EHD1, IRF5,
LIMD2, TESPA1, STAT5B, PIM1, KCNH2, PIEZO1, TRAF1, DIAPH1, ARHGAP27, PIK3R5, PARVG, MED12, DPP7, PHF19, TNF, STAT6, SCAMP2, CTSS, ABCC1, OGFR, AP5Z1, CMTR1, TGFB1, MX2, RASAL3,
TSPAN32, IRF1, IKZF1, LRCH4, LSP1, TCIRG1, CBFA2T3, SCARF1, MYD88, PRAME, NFE2, ATP2A3, MAN2B1, XAB2, NUCB1, AMPD3, PLEKHM2, TRIM25, NCF1C, MLLT6, RCSD1, GRK2, GATA2, SOCS3, RNF220,
BTK, DEF6, ARHGAP45, CD40, GNAI2, CYTH4, LYL1, AIF1, KCNAB2, NBEAL2, PBX2, IL10RA, MYO1G, NUP214, TYMP, TNFAIP2, JAK3, ARHGAP30, SLC15A3, SUN2, ICAM3, TALDO1, THEMIS2, PPP6R1, PICALM,
TNFAIP8, CPED1, PTK2B, WIPF1, WAS, NCF4, PNRC1, GBP2, ANXA11, TNFRSF14, NUP210, PLEK, FAM117A, ADPRH, STX11, PPM1M, EMP3, SIGLEC1, ADCY7, CD53, NCKAP1L, NFKB2, FPGS, GATA1, PRKCD,
GRB2, EML3, NOD2, HCK, IFIH1, CCDC88B, MAPKAPK3, TLN1, LGALS9, RIN3, TNFRSF4, FBRS, PIK3CD, ADGRE2, SYK, DOCK2, ZC3H12A, TAGLN2, AKNA, NFKBIE, CTSZ, FGD3, RASSF5, ZNF276

Set: STAT5A human tf ARCHS4 coexpression
